Phenotype: abnormal cochlear basement membrane morphology
Species: Mus musculus
Database: Mouse Genome Informatics, Mammalian Phenotype annotations of single-gene genotypes
Description: any structural anomaly in the continuous basement membrane found within the membranous labyrinth of the cochlea, known to extend from the limbus, down to the inner sulcus, across the basilar membrane, up to the external sulcus to the spiral prominence and radiating into the spiral ligament ensheathing the root cell processes
Identifier: MP:0004598
Parent terms: is a abnormal cochlea morphology; is a abnormal basement membrane morphology

Genes whose perturbation gives this phenotype (2):
- Col4a3 (collagen, type IV, alpha 3): Col4a3<tm1Dec>/Col4a3<tm1Dec> PMID:9682811; Col4a3<tm1Dec>/Col4a3<tm1Dec> PMID:15855646
- Myo7a (myosin VIIA): Myo7a<ewaso>/Myo7a<ewaso> PMID:23251483
